Organism: Mus musculus
Source: MSigDB 2026.2.Mm, Mammalian Phenotype Ontology

Members (7):
- Rbm20 (RNA binding motif protein 20)
- Camk2n1 (calcium/calmodulin-dependent protein kinase II inhibitor 1)
- Scn1a (sodium channel, voltage-gated, type I, alpha)
- Scn5a (sodium channel, voltage-gated, type V, alpha)
- Ryr2 (ryanodine receptor 2, cardiac)
- Tgm2 (transglutaminase 2, C polypeptide)
- Nos1ap (nitric oxide synthase 1 (neuronal) adaptor protein)

Gene set: MP_VENTRICULAR_FIBRILLATION
asynchronous contraction or quivering of individual cardiac muscle fibers in the ventricles
Exact source: MP:0006110
